negative regulation of receptor binding
Homo sapiens, miEAA, miRPathDB GO Biological process mature

microRNAs (1):
hsa-miR-200c-3p
